Gene list: cholecalciferol TTD 00007153
Species: Homo sapiens
Database: Enrichr library DSigDB
Set type: genes related to a drug: targets, kinase assay hits, perturbation signatures and literature links
Resource: http://tanlab.ucdenver.edu/DSigDB/DSigDBv1.0/

Genes (22):
- ABCB1 (ATP binding cassette subfamily B member 1)
- ALOX15 (arachidonate 15-lipoxygenase)
- AR (androgen receptor)
- CYP3A4 (cytochrome P450 family 3 subfamily A member 4)
- EHMT2 (euchromatic histone lysine methyltransferase 2)
- ESR1 (estrogen receptor 1)
- GMNN (geminin DNA replication inhibitor)
- HSPB1 (heat shock protein family B (small) member 1)
- MAPT (microtubule associated protein tau)
- NFE2L2 (NFE2 like bZIP transcription factor 2)
- NR1H2 (nuclear receptor subfamily 1 group H member 2)
- NR2F1 (nuclear receptor subfamily 2 group F member 1)
- NR4A2 (nuclear receptor subfamily 4 group A member 2)
- NR5A1 (nuclear receptor subfamily 5 group A member 1)
- NR5A2 (nuclear receptor subfamily 5 group A member 2)
- PPARD (peroxisome proliferator activated receptor delta)
- PPARG (peroxisome proliferator activated receptor gamma)
- RARA (retinoic acid receptor alpha)
- RXRA (retinoid X receptor alpha)
- RXRG (retinoid X receptor gamma)
- TDP1 (tyrosyl-DNA phosphodiesterase 1)
- VDR (vitamin D receptor)
